# histone H3 acetylation (GO:0043966)

Organism: Caenorhabditis elegans
Source: WormEnrichr library GO Biological Process AutoRIF
Set type: genes linked to the term through PubMed papers that mention both

Genes (28):
- hcp-3 (Histone H3-like centromeric protein hcp-3)
- cra-1 (N-terminal acetyltransferase B complex subunit NAA25 homolog)
- egl-27 (Egg-laying defective protein 27;GATA-type domain-containing protein)
- elt-2 (Transcription factor elt-2)
- set-4 (Histone-lysine N-methyltransferase Suv4-20)
- jhdm-1 (JmjC domain-containing histone demethylation protein 1)
- hpl-2 (Chromobox protein homolog hpl-2)
- lsd-1 (Lysine-specific histone demethylase)
- rrf-1 (RNA-directed RNA polymerase)
- spr-1 (REST corepressor spr-1)
- rde-4 (DRBM domain-containing protein)
- rde-1 (Piwi domain-containing protein)
- sir-2.1 (NAD-dependent protein deacetylase sir-2.1)
- jmjd-1.2 (JmjC domain-containing protein;Lysine-specific demethylase 7 homolog)
- dpy-7 (Cuticle collagen dpy-7)
- daf-16 (Forkhead box protein O)
- him-17 (High Incidence of Males (increased X chromosome loss))
- hpl-1 (Chromobox protein homolog hpl-1)
- oxi-1 (Ubiquitin-protein ligase E3B)
- aak-2 (5'-AMP-activated protein kinase catalytic subunit alpha-2)
- htas-1 (Histone H2A)
- htz-1 (Histone H2A.V)
- xnd-1 (X chromosome NonDisjunction factor)
- rbr-2 (Lysine-specific demethylase rbr-2)
- lin-40 (DIOX_N domain-containing protein;ELM2 domain-containing protein)
- acer-1 (Acetyl-CoA hydrolase)
- daf-2 (Insulin-like receptor subunit beta;Protein kinase domain-containing protein;receptor protein-tyrosine kinase)
- utx-1 (JmjC domain-containing protein)
